Molluscum contagiosum virus subtype 1 MC051L (gene: MC051L)
Homo sapiens, Enrichr library Virus-Host PPI P-HIPSTer 2020

Set type: human proteins that interact, or are predicted to interact, with a virus or viral protein
Resource: http://phipster.org/

Genes (33):
- ARHGEF11 (Rho guanine nucleotide exchange factor 11)
- ARHGEF4 (Rho guanine nucleotide exchange factor 4)
- ATM (ATM serine/threonine kinase)
- BAG3 (BAG cochaperone 3)
- BRCA1 (BRCA1 DNA repair associated)
- CD8A (CD8 subunit alpha)
- CSNK2A1 (casein kinase 2 alpha 1)
- DAAM1 (dishevelled associated activator of morphogenesis 1)
- DIAPH1 (diaphanous related formin 1)
- DTX3 (deltex E3 ubiquitin ligase 3)
- EGFR (epidermal growth factor receptor)
- ENAH (ENAH actin regulator)
- ESR1 (estrogen receptor 1)
- EVL (Enah/Vasp-like)
- EZR (ezrin)
- FASLG (Fas ligand)
- FMNL1 (formin like 1)
- FN1 (fibronectin 1)
- GRB2 (growth factor receptor bound protein 2)
- ITGB1 (integrin subunit beta 1)
- ITGB7 (integrin subunit beta 7)
- MEX3C (mex-3 RNA binding family member C)
- MSN (moesin)
- PDE4D (phosphodiesterase 4D)
- PFAS (phosphoribosylformylglycinamidine synthase)
- RABEP1 (rabaptin, RAB GTPase binding effector protein 1)
- RAD23B (RAD23 nucleotide excision repair protein B)
- SRC (SRC proto-oncogene, non-receptor tyrosine kinase)
- SRPK2 (SRSF protein kinase 2)
- VARS1 (valyl-tRNA synthetase 1)
- VCPIP1 (valosin containing protein interacting protein 1)
- WASF1 (WASP family member 1)
- YLPM1 (YLP motif containing 1)
